Organism: Saccharomyces cerevisiae
Source: YeastEnrichr library GO Molecular Function 2018
Set type: genes annotated to a Gene Ontology molecular function

Genes (14):
- AVO1 (Avo1p)
- SPO20 (Spo20p)
- SEC3 (GTP-Rho binding exocyst subunit SEC3)
- SSO1 (syntaxin)
- OPY1 (Opy1p)
- KES1 (oxysterol-binding protein KES1)
- KCC4 (serine/threonine protein kinase)
- PFY1 (profilin)
- SLM1 (phosphatidylinositol 4,5-bisphosphate-binding protein)
- ROM2 (Rho family guanine nucleotide exchange factor ROM2)
- EXO70 (GTP-Rho binding exocyst subunit EXO70)
- GIC2 (Gic2p)
- RGD1 (GTPase-activating protein RGD1)
- STE5 (Ste5p)

Set: phosphatidylinositol-4,5-bisphosphate binding (GO:0005546)
